Organism: Mus musculus
Source: Alliance of Genome Resources curated wild-type expression
Aspect: anatomical structure

Genes expressed here (18):
- Ihh (Indian hedgehog): (TS24, RNA in situ) PMID:9486541; (TS23, RNA in situ) PMID:9152005
- Hoxc13 (homeobox C13): (TS24, RNA in situ) PMID:33199643
- Esr1 (estrogen receptor 1 (alpha)): (TS25, immunohistochemistry) PMID:18513276; (TS26, immunohistochemistry) PMID:18513276
- Hoxa13 (homeobox A13): (TS24, RNA in situ) PMID:11850178
- Ccn2 (cellular communication network factor 2): (TS24, RNA in situ) PMID:15981023
- Hoxc12 (homeobox C12): (TS24, RNA in situ) PMID:33199643
- Chrdl1 (chordin-like 1): (TS23, RNA in situ) PMID:11401399
- Col10a1 (collagen, type X, alpha 1): (TS25, RNA in situ) PMID:10072783; (TS24, RNA in situ) PMID:9486541
- Trps1 (transcriptional repressor GATA binding 1): (TS24, RNA in situ) PMID:14516672; (TS23, RNA in situ) PMID:18054290
- Gli1 (GLI-Kruppel family member GLI1): (TS24, RNA in situ) PMID:9486541
- Dip2a (disco interacting protein 2 homolog A): (TS23, knock-in reporter) PMID:26605542
- Mir455 (microRNA 455): (TS26, RNA in situ) PMID:26474644
- Gdf5 (growth differentiation factor 5): (TS24, RNA in situ) PMID:14516672
- Epha2 (Eph receptor A2): (TS23, immunohistochemistry) PMID:8183555
- Bmp6 (bone morphogenetic protein 6): (TS24, RNA in situ) PMID:9486541
- Frzb (frizzled-related protein): (TS23, RNA in situ) PMID:19185060
- Hoxd13 (homeobox D13): (TS24, RNA in situ) PMID:11850178
- Corin (corin, serine peptidase): (TS23, RNA in situ) PMID:10329693

Further genes annotated to more specific terms (58):
H2-T22, Foxp2, Spmip6, Podn, Ndrg2, Tut7, Slc38a6, Wwp2, Col27a1, Emp3, Serpine2, Lars1, Wscd2, Enpp2, Tmc5, Trmt10c, Caly, Fgfrl1, Prickle1, Camkv, Btbd3, Erg, Slc27a1, E330013P04Rik, Gli3,
Tox, Cytl1, Serinc5, Tcam1, Tgfbi, Runx2, Synpo, Marchf2, Peli2, Tgif2, Foxf2, Foxc2, Crispld1, Col2a1, Itpr3, Fibin, Cspg4, Col9a1, Zfp469, Stard3nl, Pou3f3, Cthrc1, Slc38a2, Acot6, Haus4,
Tmem50b, Bcl9l, Ism1, Foxq1, Ptch1, Stc1, Pth1r, Jdp2

Structure: forelimb phalanx
Identifier: EMAPA:32650
Parent terms: is a phalanx; is a forelimb long bone; is a hand bone; part of forelimb digit
Child terms with annotated genes: forelimb digit 1 phalanx (38); forelimb digit 2 phalanx (56); forelimb digit 3 phalanx (47); forelimb digit 4 phalanx (13); forelimb digit 5 phalanx (5); forelimb distal phalanx (1)
